Organism: Homo sapiens
Source: miEAA, GO Annotations indirect mature

microRNAs (4):
- hsa-miR-92a-3p
- hsa-miR-23b-3p
- hsa-miR-378a-5p
- hsa-miR-484

microRNA set: mitochondrial alanyl-tRNA aminoacylation (GO:0070143)
